asymmetric cell division (GO:0008356)
Drosophila melanogaster, FlyEnrichr library GO Biological Process GeneRIF

Set type: genes linked to the term through PubMed papers that mention both

Genes (16):
- aPKC (atypical protein kinase C)
- aub (aubergine)
- cno (canoe)
- dlg1 (discs large 1)
- erm (earmuff)
- gukh (GUK-holder)
- mira (miranda)
- N (Notch)
- numb (numb)
- Pkn (Protein kinase N)
- pon (partner of numb)
- Rab8 (Rab8)
- Rok (Rho kinase)
- scrib (scribble)
- spdo (sanpodo)
- strat (stratum)
